Organism: Homo sapiens
Source: Enrichr library ENCODE TF ChIP-seq 2015 (part 1 of 2)
Set type: target genes near binding peaks of a transcription factor in ChIP experiments
Resource: http://genome.ucsc.edu/ENCODE/downloads.html

Genes (3414):
AAAS, AAGAB, AAR2, AARS1, AARSD1, AASDH, AATF, ABCA11P, ABCA17P, ABCA7, ABCA8, ABCB6, ABCB8, ABCC5, ABCD1, ABCD2, ABCD4, ABCF2, ABCF3, ABHD11, ABHD13, ABHD14A, ABHD14A-ACY1, ABHD14B, ABHD18,
ABHD2, ABHD8, ABI1, ABLIM3, ABO, ABRAXAS2, ACAA2, ACAD10, ACADVL, ACAT1, ACBD5, ACBD7, ACER3, ACLY, ACO1, ACOX1, ACP2, ACP6, ACSF3, ACSM1, ACTL6A, ACTL6B, ACTL8, ACTN4, ACTR2,
ACTR5, ACTR6, ACVR2B, ADAM9, ADAMTS6, ADAMTSL4, ADARB1, ADCK1, ADGRD1, ADGRG7, ADH5, ADI1, ADIPOR2, ADK, ADNP2, ADPRM, ADPRS, ADRB2, ADSL, AFF1, AFG2A, AFMID, AFTPH, AGGF1, AGPS,
AHSP, AIMP1, AIP, AK3, AKAP17A, AKAP8, AKIRIN2-AS1, AKR1A1, AKT1S1, AKT2, ALAS1, ALDH1A2, ALDH4A1, ALDH5A1, ALDOA, ALG10B, ALG13, ALG6, ALG9, ALKBH2, ALKBH4, ALKBH7, ALPK1, ALS2, AMD1,
AMDHD2, AMPD2, ANAPC1, ANAPC16, ANAPC4, ANGEL1, ANGEL2, ANKFY1, ANKRD13C, ANKRD18B, ANKRD2, ANKRD26, ANKRD27, ANKRD31, ANKRD46, ANKS3, ANO8, ANTKMT, ANXA2, AOPEP, AP1B1, AP2A2, AP2B1, AP2M1, AP4B1,
AP5S1, AP5Z1, APBB2, APC, APEH, APEX1, APH1A, API5, APLF, APLNR, APOBEC3B, APOBEC3C, APOC1, APOD, APOE, APOO, APOOL, APPBP2, APPL2, AQP10, AQP11, AQP8, AQR, AREL1, ARF1,
ARF3, ARFGAP3, ARFGEF1, ARFIP2, ARFRP1, ARHGAP19, ARHGAP19-SLIT1, ARHGEF12, ARHGEF15, ARHGEF18, ARHGEF39, ARID5B, ARL13B, ARL14EP, ARL16, ARL2, ARL2-SNX15, ARL3, ARL6IP1, ARL8B, ARMC10, ARMC8, ARMCX3, ARMCX5-GPRASP2, ARMCX6,
ARMH3, ARMH4, ARNT, ARPC3, ARPP19, ARRB2, ARRDC2, ARX, ASAH2B, ASB1, ASB8, ASH2L, ASPH, ASPSCR1, ATAD1, ATE1, ATF4, ATF6, ATF6B, ATG10, ATG14, ATG16L1, ATG2B, ATG4B, ATG4C,
ATG5, ATG9A, ATIC, ATL2, ATN1, ATP13A1, ATP13A2, ATP1A1, ATP2B4, ATP5F1C, ATP5IF1, ATP5MF, ATP5MF-PTCD1, ATP5PD, ATP5PO, ATP6V0C, ATP6V1D, ATP6V1G2, ATP7A, ATR, ATXN2, ATXN7, ATXN7L1, AUH, AURKAIP1,
AURKC, AVL9, AXIN1, AZI2, AZIN2, B3GALT4, B3GAT3, B3GLCT, B4GALT7, BABAM1, BACH2, BAG5, BAGE, BAGE2, BAGE3, BAGE4, BAGE5, BAK1, BANF1, BAP1, BAZ1B, BBS1, BBS10, BBS4, BBS9,
BCAS4, BCAT2, BCDIN3D, BCKDHB, BCL2L11, BCL2L2, BCL2L2-PABPN1, BCL3, BCL7A, BCL9, BCO2, BCRP2, BCS1L, BECN1, BEX4, BIRC2, BIRC5, BIRC6, BLCAP, BLM, BLMH, BLOC1S1, BLOC1S1-RDH5, BLOC1S2, BLOC1S3,
BMS1P4, BNIP1, BNIP2, BNIP3L, BOK-AS1, BOLA3, BORCS5, BORCS8, BORCS8-MEF2B, BPNT1, BRAF, BRAP, BRAT1, BRCA1, BRD3OS, BRD8, BRF2, BRIP1, BRIX1, BRME1, BRMS1, BRMS1L, BRPF1, BRWD1, BSDC1,
BSG, BST2, BTBD1, BTBD10, BTBD8, BTBD9, BTF3L4, BTG3, BTN2A1, BUB1B, BUB3, BUD23, BYSL, C10orf88, C11orf52, C11orf71, C12orf43, C12orf60, C14orf93, C16orf46, C16orf86, C17orf75, C18ORF21, C18orf32, C19orf48P,
C19orf53, C1D, C1orf159, C1orf35, C1orf50, C1QL4, C1RL, C1S, C20orf203, C2orf15, C3orf38, C4orf36, C5orf15, C5orf22, C6orf147, C6orf52, C6orf62, C7orf25, C8orf76, C8orf82, C9orf72, C9orf78, CAB39L, CACUL1, CALB1,
CALCOCO2, CALM1, CALR3, CAMKMT, CAMLG, CAPN1, CAPZA2, CARD11, CARD9, CARS1, CASP8, CASP8AP2, CASTOR3P, CASZ1, CAVIN1, CBFA2T3, CBLB, CBX1, CBX5, CBX8, CC2D1A, CC2D1B, CCAR2, CCDC102A, CCDC102B,
CCDC117, CCDC12, CCDC121, CCDC126, CCDC127, CCDC137, CCDC138, CCDC142, CCDC148, CCDC15, CCDC152, CCDC167, CCDC175, CCDC180, CCDC184, CCDC22, CCDC25, CCDC34, CCDC50, CCDC51, CCDC57, CCDC61, CCDC66, CCDC7, CCDC8,
CCDC80, CCDC82, CCDC83, CCDC85B, CCDC87, CCDC9, CCN1, CCNB1, CCNDBP1, CCNG1, CCP110, CCPG1, CCRL2, CCT4, CCT5, CCT6A, CCT6B, CD226, CD320, CD33, CD37, CD3D, CD46, CD47, CD58,
CD59, CD68, CD80, CD83, CDC123, CDC14A, CDC23, CDC27, CDC37, CDC37L1, CDC42, CDC42SE1, CDC7, CDCA5, CDCA8, CDH24, CDHR2, CDK10, CDK16, CDK5RAP1, CDK5RAP3, CDK6, CDK7, CDKAL1, CDKL3,
CDKN3, CDR2, CDR2L, CDS2, CEBPA, CEBPZ, CELA2A, CELF1, CENPH, CENPK, CENPL, CENPM, CENPW, CEP152, CEP162, CEP164, CEP170, CEP19, CEP192, CEP41, CEP43, CEP57L1, CEP63, CEP76, CEP83,
CEP85, CEPT1, CES2, CES3, CETN3, CETN4P, CFAP119, CFAP210, CFAP263, CFAP410, CFAP43, CFAP45, CFAP57, CFAP61, CFAP69, CFDP1, CGB1, CGB2, CGGBP1, CGRRF1, CHAC1, CHAC2, CHAF1A, CHCHD7, CHD1L,
CHD6, CHD9, CHEK2, CHMP1A, CHMP3, CHPF2, CHST2, CHTOP, CIAO1, CIAO2A, CIAO3, CIAPIN1, CIMAP1C, CINP, CIPC, CISD2, CITED2, CKS1B, CKS2, CLASRP, CLCC1, CLCN6, CLDND1, CLEC16A, CLGN,
CLHC1, CLIC4, CLINT1, CLN5, CLNS1A, CLSTN3, CLTA, CLTB, CLU, CLUHP3, CMTR1, CNBP, CNIH4, CNKSR3, CNOT10, CNOT2, CNPY4, COA1, COA3, COA4, COA5, COA7, COASY, COG2, COG3,
COG8, COIL, COL6A4P1, COMMD1, COMMD2, COMMD4, COMMD9, COPB1, COPB2, COPE, COPS2, COPS3, COPS4, COPS5, COPS7B, COPS9, COPZ1, COQ10A, COQ10B, COQ7, COQ9, CORO7, CORO7-PAM16, COX16, COX4I1,
COX5A, COX6B1, COX7B, COX7C, COXFA4, CPAP, CPEB3, CPNE1, CPSF1, CPSF6, CPZ, CRACR2A, CRACR2B, CRADD, CRBN, CREB1, CREBZF, CREG1, CRELD1, CREM, CRIPT, CRK, CRLF3, CRLS1, CROT,
CRTC2, CRY1, CRYAB, CRYBB1, CRYZL1, CS, CSAG1, CSF1, CSNK1D, CSNK1G1, CSPP1, CSRNP1, CSRNP2, CSRP2, CSTF3, CSTPP1, CTBP1-DT, CTC1, CTCFL, CTDSP2, CTH, CTIF, CTNNB1, CTNNBIP1, CTNNBL1,
CTNND1, CTR9, CTSD, CTSL, CTU2, CUEDC2, CUL1, CUL7, CWC15, CWF19L1, CWF19L2, CXXC4, CXXC5, CYB561, CYB561A3, CYB561D1, CYB5B, CYB5R4, CYB5R5, CYBRD1, CYP3A5, CYP4F22, CYP4V2, CYSTM1, CYTH2,
CZIB, DAGLB, DAP, DARS2, DBF4B, DBI, DBT, DCAF1, DCAF12, DCAF16, DCAF4, DCAF5, DCAF7, DCDC1, DCHS2, DCP1A, DCP1B, DCTN1, DCTN2, DCUN1D5, DDA1, DDB1, DDHD1, DDHD2, DDI2,
DDOST, DDRGK1, DDX17, DDX18, DDX19A, DDX19B, DDX20, DDX24, DDX27, DDX39A, DDX41, DDX47, DDX49, DDX52, DDX55, DDX6, DECR2, DEF6, DENND4B, DENND6A, DEPDC1B, DEPP1, DERA, DFFA, DGAT2,
DGCR2, DGCR6, DGCR6L, DGKE, DHDDS, DHRS1, DHRS13, DHRS7, DHRS7B, DHX33, DHX34, DHX35, DHX37, DHX38, DHX40, DIAPH3, DIPK2A, DIS3L, DIS3L2, DKKL1, DMAP1, DMWD, DNAAF11, DNAH14, DNAH6,
DNAJA1, DNAJA2, DNAJA3, DNAJB6, DNAJC1, DNAJC11, DNAJC12, DNAJC14, DNAJC16, DNAJC18, DNAJC19, DNAJC24, DNAJC27, DNAJC8, DNAJC9-AS1, DNAL1, DNASE2, DNLZ, DNM1L, DNM3, DNMT3A, DNPH1, DOCK2, DOCK8-AS1, DOK1,
DOP1A, DOP1B, DPAGT1, DPH3, DPH6, DPH7, DPM3, DRG1, DRG2, DROSHA, DSCC1, DSCR4, DSCR8, DSE, DSTN, DSTYK, DTWD2, DTX3L, DTYMK, DUS4L, DUSP10, DUSP18, DUSP5, DVL2, DXO,
DYM, DYNC1LI1, DYNC1LI2, DYNC2I1, DYNC2LI1, DYNLL1, DYNLRB1, DYNLT1, DYNLT3, DYSF, E4F1, EAF2, EARS2, EBPL, ECD, ECH1, ECM1, EDARADD, EDC3, EDC4, EDEM1, EDF1, EEF1A2, EEF1AKMT1, EEF1AKMT2,
EEF1B2, EEF1G, EEF2, EEFSEC, EEPD1, EFCAB11, EFCAB7, EFHD1, EFHD2, EFL1, EFNA4, EGFL7, EGLN3, EGR4, EHD2, EHHADH, EI24, EID2B, EIF1AD, EIF2B3, EIF2B4, EIF2S2, EIF3E, EIF3G, EIF3H,
EIF3I, EIF3L, EIF3M, EIF4G1, EIF5, EIPR1, ELMOD2, ELOVL3, ELOVL5, ELOVL7, ELP4, ELSPBP1, EMC3, EMC8, EMD, EME2, EMP3, ENDOD1, ENGASE, ENKD1, ENO1-AS1, ENTPD6, ENTPD7, ENTR1, ENTREP3,
EOGT, EOLA1, EOLA2, EPB41L2, EPB41L5, EPB42, EPG5, EPHX2, EPN1, EPOR, ERBB2, ERBB3, ERCC1, ERCC5, EREG, ERF, ERG28, ERGIC1, ERGIC2, ERI1, ERICH1, ERICH6, ERLEC1, ERLIN2, ERMP1,
ERN1, ERRFI1, ERV3-1, ESCO1, ESD, ESPL1, ESRRA, ETV1, EVI5, EXD2, EXD3, EXOC1, EXOC2, EXOSC1, EXOSC3, EXOSC9, EXPH5, EYA3, F8, FAAP100, FAAP24, FADS1, FAHD1, FAHD2A, FAHD2B,
FAIM, FAM110A, FAM111A, FAM117A, FAM117B, FAM120AOS, FAM120B, FAM149B1, FAM168B, FAM20B, FAM218A, FAM219A, FAM227B, FAM229B, FAM234B, FAM241B, FAM32A, FAM3A, FAM47E, FAM78A, FAM86HP, FAM8A1, FAM91A1, FAN1, FANCC,
FANCG, FANCL, FARSA, FAS-AS1, FASN, FASTK, FASTKD4, FASTKD5, FBXL12, FBXL13, FBXL15, FBXL18, FBXL20, FBXL3, FBXL6, FBXL9P, FBXO21, FBXO28, FBXO33, FBXO34, FBXO42, FBXO6, FBXO9, FBXW2, FBXW5,
FBXW8, FBXW9, FCF1, FCGR2A, FDPS, FDX1, FDX2, FECH, FEM1B, FEN1, FER, FERMT3, FGD2, FGF13, FGF2, FGGY, FH, FIBCD1, FIBP, FIGNL1, FITM2, FKBP14, FKBP1A, FKBP1A-SDCBP2, FLJ13224,
FLJ30679, FLJ32224, FLJ36000, FLJ46257, FLT3LG, FLVCR1-DT, FLYWCH2, FNBP4, FNDC3A, FNDC3B, FNTA, FOS, FOSL1, FOXA3, FOXJ1, FOXL2NB, FOXO3, FOXRED1, FPGT, FPGT-TNNI3K, FRS2, FSCN1, FTO, FUBP1, FUBP3,
FUNDC1, FXR2, FXYD4, FYN, G2E3, GABPB1, GABRE, GADD45B, GADD45GIP1, GAL3ST4, GALK2, GALM, GALNT12, GALT, GAN, GANAB, GAPDHS, GAR1, GART, GATAD1, GATC, GBA1, GBA2, GBGT1, GCC2,
GCH1, GDE1, GDI2, GDPD1, GEMIN2, GEMIN5, GEMIN6, GEMIN7, GEMIN8P4, GFER, GFI1B, GFM1, GFM2, GFUS, GGACT, GGCX, GGH, GHDC, GID4, GIN1, GINS1, GINS2, GINS3, GINS4, GK5,
GLI4, GLMN, GLOD4, GLRX, GLUD2, GLYR1, GMFB, GNAI3, GNAO1-AS1, GNB1, GNB2, GNL3, GNPDA1, GNPTG, GOLGA1, GOLGA2, GOLGA7, GOLGB1, GOLPH3L, GON4L, GON7, GORASP1, GORASP2, GOSR2, GOT2,
GPALPP1, GPAM, GPATCH2L, GPATCH4, GPATCH8, GPC2, GPC5, GPCPD1, GPHRB, GPKOW, GPN2, GPR132, GPR160, GPR176, GPR63, GPSM2, GPX4, GRAP2, GRB10, GRB2, GRHPR, GRIPAP1, GRN, GRPEL2, GSR,
GSS, GSTM4, GTF2A1, GTF2A2, GTF2F2, GTF2H1, GTF2H3, GTF3A, GTF3C3, GTSE1, GTSE1-DT, GTSF1, GUK1, GUSB, GUSBP1, GUSBP11, GUSBP4, GYG1, GYPA, GYPC, H1-10, H1-10-AS1, H2AC16, H2AC20, H2AC21,
H2AX, H2BC4, H2BC8, H2BC9, H3C1, H3C12, H3C7, H4C1, H4C12, HABP4, HACD3, HAGH, HARS1, HARS2, HASPIN, HAT1, HAUS1, HAUS3, HAUS5, HAUS7, HBBP1, HBD, HBQ1, HCFC1R1, HDHD5-AS1,
HEATR6, HEBP2, HECTD3, HELB, HEMK2, HEPH, HES6, HEXA, HEXA-AS1, HEY2, HGS, HHEX, HIBCH, HIGD2A, HIKESHI, HIPK1, HLA-E, HM13, HMCES, HMG20A, HMGCL, HMGCS1, HMGN2, HMMR, HMOX2,
HNRNPA1L2, HNRNPF, HNRNPH1, HNRNPH3, HNRNPM, HNRNPUL1, HOMER1, HOXB4, HOXC9, HP1BP3, HPD, HPS1, HPS4, HROB, HS1BP3, HSD17B11, HSDL1, HSF1, HSF2BP, HSPBAP1, HSPE1, HSPE1-MOB4, HSPH1, HTT-AS, HYCC1,
HYCC2, HYKK, IARS1, ICAM4, ICAM5, ID1, IDE, IDH1, IDH3B, IDH3G, IDUA, IER3IP1, IER5L, IFITM1, IFITM3, IFNAR1, IFNGR1, IFRD2, IFT122, IFT140, IFT20, IFT38, IFT43, IFT46, IFT56,
IFT70A, IFT80, IFT88, IGBP1, IGF1, IGHMBP2, IGSF3, IK, IKBIP, IKBKB, IKBKG, IKZF4, IL11RA, IL17RC, IL2RG, IL33R, IL40, IL6R, ILK, IMPACT, IMPDH2, INCA1, INCENP, ING3, ING4,
INO80D, INPP5B, INSIG2, INTS10, INTS12, INTS2, INTS3, INTS6, INTS8, INTS9, INVS, IP6K2, IPO11, IPO13, IPO4, IPO8, IQCB1, IQCC, IQCE, IQCH, IQGAP3, IRAG1-AS1, IRF2BP1, IRF3, IRF9,
ISG20, ISOC1, ISOC2, IST1, ISYNA1, ITCH, ITGA5, ITGB3BP, ITM2A, ITPR1, ITSN2, JADE1, JADE2, JMJD8, JRK, JTB, JUNB, KARS1, KAT2A, KAT7, KAT8, KATNA1, KATNAL1, KBTBD4, KBTBD6,
KBTBD7, KCNK5, KCNN3, KCTD10, KCTD11, KCTD18, KCTD20, KCTD21, KCTD3, KCTD5, KCTD7, KCTD9, KDELR1, KDM1A, KDM2A, KDM4C, KDM5A, KDM5C, KHK, KHNYN, KIAA0040, KIAA0319, KIAA0825, KIAA1143, KIAA1191,
KICS2, KIF11, KIF15, KIF16B, KIF18A, KIF22, KIF23, KIF24, KIF4A, KIF5B, KIFAP3, KIFBP, KLC1, KLC2, KLF13, KLF3, KLF3-AS1, KLF5, KLHDC1, KLHDC2, KLHDC4, KLHL17, KLHL20, KLHL23, KLHL24,
KLHL5, KLHL6, KLHL8, KMT2E, KMT2E-AS1, KNL1, KNOP1, KPNA5, KPNA6, KRABD5, KRI1, KRR1, KRT18, KRT19, KRT8, KTN1-AS1, KXD1, KYAT1, L3MBTL2, L3MBTL3, LACTB2, LAMB2, LAMP1, LANCL1, LARS1,
LARS2, LATS2, LBH, LBX2, LCAT, LDAH, LEKR1, LEMD3, LENEP, LENG1, LENG9, LEPROTL1, LETM1, LGALS12, LHFPL5, LHPP, LIAT1, LIG1, LIG4, LIN52, LIN7B, LINC00115, LINC00200, LINC00235, LINC00265,
LINC00471, LINC01816, LINC02716, LIPT1, LIX1, LMAN2, LMBR1L, LMO4, LMTK2, LOC100128098, LOC100128292, LOC100128338, LOC100129250, LOC100129387, LOC100129518, LOC100129845, LOC100129961, LOC100130331, LOC100130581, LOC100130691, LOC100130890, LOC100130950, LOC100131089, LOC100131347, LOC100131564,
LOC100132356, LOC100133315, LOC100134229, LOC100134713, LOC100190939, LOC100233209, LOC100270746, LOC100271836, LOC100272228, LOC100287015, LOC100287042, LOC100287177, LOC100287559, LOC100287765, LOC100288069, LOC100288181, LOC100288842, LOC100289341, LOC100289561, LOC100292680, LOC100302640, LOC100379224, LOC100499227, LOC100499484, LOC100505549,
LOC100505676, LOC100505687, LOC100505715, LOC100505894, LOC100505933, LOC100506046, LOC100506207, LOC100506343, LOC100506649, LOC100506688, LOC100506714, LOC100506844, LOC100506866, LOC100506874, LOC100507003, LOC100507053, LOC100507194, LOC100507246, LOC100507401, LOC100507466, LOC100507564, LOC100507634, LOC100630923, LOC113230, LOC144486,
LOC145783, LOC147646, LOC148709, LOC150197, LOC151174, LOC151534, LOC219347, LOC219731, LOC254128, LOC255512, LOC257358, LOC257396, LOC283050, LOC283089, LOC283335, LOC283481, LOC283922, LOC284385, LOC284751, LOC285084, LOC285456, LOC285577, LOC286467, LOC338651, LOC344595,
LOC375190, LOC387647, LOC387895, LOC388796, LOC388906, LOC389247, LOC389705, LOC400752, LOC401397, LOC401588, LOC401980, LOC402160, LOC439994, LOC440288, LOC440944, LOC441242, LOC641298, LOC641518, LOC642852, LOC643339, LOC643387, LOC643770, LOC644145, LOC644714, LOC645212,
LOC646626, LOC647979, LOC652276, LOC653653, LOC728558, LOC728613, LOC728730, LOC728739, LOC729234, LOC730101, LOC731779, LOH12CR2, LONP2, LPCAT2, LPGAT1, LPIN1, LRG1, LRGUK, LRIF1, LRP11, LRPAP1, LRPPRC, LRRC14, LRRC20, LRRC27,
LRRC39, LRRC56, LRRC59, LRRC8B, LRRCC1, LRRFIP2, LRRIQ3, LRSAM1, LRWD1, LSG1, LSM10, LSM6, LSM7, LSMEM1, LSS, LTK, LTN1, LTO1, LTV1, LUC7L, LUZP1, LYAR, LYRM9, LYSET, LYSMD1,
MACROD1, MADD, MAEA, MAGEA12, MAGEB2, MAGOH, MAGT1, MAML2, MANBA, MANBAL, MAP3K20, MAP3K4, MAP3K6, MAP4K5, MAPK8IP3, MAPKAP1, MAPRE3, MARCHF2, MARCHF3, MARCHF6, MARCHF7, MARCHF8, MARF1, MARK2, MARK3,
MARS1, MARS2, MASTL, MATCAP1, MATCAP2, MBIP, MBTPS2, MC1R, MCCC1, MCM10, MCM2, MCM3, MCM3AP-AS1, MCPH1, MCRS1, MCTS2, MDGA1, MDM4, MDN1, MDP1, ME2, MECR, MED10, MED17, MED18,
MED23, MED24, MED4, MED6, MED9, MEF2A, MELK, MELTF, MERTK, METAP2, METTL1, METTL15, METTL18, METTL2A, METTL2B, METTL3, METTL6, METTL9, MFAP1, MFHAS1, MFN1, MFN2, MFSD1, MFSD2B, MGAT2,
MGAT4B, MGC16275, MIA3, MICAL1, MICALL1, MICU1, MICU2, MIEF1, MIEN1, MIER3, MIMS1, MINDY1, MINDY3, MINK1, MIOS, MIPEP, MIPOL1, MIR1181, MIR1204, MIR1208, MIR1281, MIR130A, MIR148A, MIR17, MIR2110,
MIR3178, MIR3188, MIR3189, MIR3190, MIR320A, MIR330, MIR3610, MIR3615, MIR3676, MIR3917, MIR3928, MIR4252, MIR4257, MIR4453HG, MIR4470, MIR4515, MIR4519, MIR4522, MIR4645, MIR4646, MIR4664, MIR4674, MIR4687, MIR4690, MIR4706

Gene list: TBL1XR1 K562 hg19
